Organism: Drosophila melanogaster
Source: Gene Ontology annotations
Aspect: molecular function
Evidence codes: IDA direct assay; IEA electronic annotation; IKR key residues; ISS sequence or structural similarity; NAS non-traceable author statement

Genes annotated directly (12):
- eater (eater): enables, IDA PMID:21613218
- PGRP-SD: enables, IDA (part of defense response to Gram-negative bacterium) PMID:27851910; IEA; ISS PMID:12496260
- Npc2e (Niemann-Pick type C-2e): enables, IDA PMID:22580186
- CG17985 (uncharacterized protein): enables, IDA PMID:37116706
- PGRP-SA: enables, IDA PMID:11106397; NAS PMID:11106397; IDA PMID:12496260; IDA PMID:15843462; 2 more
- GNBP-like3 (GNBP-like 3): enables, IDA PMID:38175756
- PGRP-LC: enables, IDA PMID:15843462; ISS PMID:12496260
- PGRP-LE: enables, NAS PMID:11106397; ISS PMID:12496260
- Npc2h (Niemann-Pick type C-2h): enables, IDA PMID:22580186
- PGRP-LD: enables, NAS PMID:11106397
- GNBP1 (Gram-negative bacteria binding protein 1): enables, IDA PMID:17024181
- Npc2a (Niemann-Pick type C-2a): enables, IDA PMID:22580186

Genes annotated directly: enables, IEA (6):
- PGRP-SC1a
- PGRP-LB
- PGRP-SB2
- PGRP-SC2
- PGRP-SB1
- PGRP-SC1b

Shown not to apply (2):
- PGRP-LA: enables, IKR PMID:23922788
- PGRP-LF: enables, IDA PMID:21372849

GO term: peptidoglycan binding
Interacting selectively and non-covalently, in a non-covalent manner, with peptidoglycan, any of a class of glycoconjugates found in bacterial cell walls.
Identifier: GO:0042834
Parent terms: is a glycosaminoglycan binding
